microRNA set: DTNA
Species: Homo sapiens
Database: miEAA, NPInter mature

microRNAs (135):
hsa-miR-103a-2-5p hsa-miR-107 hsa-miR-10a-3p hsa-miR-1197 hsa-miR-1200 hsa-miR-1202 hsa-miR-1206 hsa-miR-1226-3p hsa-miR-1238-3p hsa-miR-1255a hsa-miR-1256 hsa-miR-1260a hsa-miR-1260b hsa-miR-1265 hsa-miR-1267 hsa-miR-1271-5p hsa-miR-1283 hsa-miR-1287-5p hsa-miR-1298-5p hsa-miR-1305 hsa-miR-130a-3p hsa-miR-130b-3p hsa-miR-1323 hsa-miR-134-5p hsa-miR-136-3p
hsa-miR-140-3p hsa-miR-141-3p hsa-miR-142-3p hsa-miR-143-3p hsa-miR-150-3p hsa-miR-154-3p hsa-miR-15a-3p hsa-miR-15b-3p hsa-miR-16-1-3p hsa-miR-181a-3p hsa-miR-181b-5p hsa-miR-181c-3p hsa-miR-181d-5p hsa-miR-182-3p hsa-miR-183-3p hsa-miR-187-3p hsa-miR-188-3p hsa-miR-195-3p hsa-miR-196b-3p hsa-miR-19a-3p hsa-miR-19b-1-5p hsa-miR-200b-3p hsa-miR-200c-3p hsa-miR-203a-3p hsa-miR-204-5p
hsa-miR-2053 hsa-miR-212-3p hsa-miR-224-3p hsa-miR-2277-3p hsa-miR-2355-5p hsa-miR-23a-3p hsa-miR-23b-3p hsa-miR-23c hsa-miR-26a-1-3p hsa-miR-26a-2-3p hsa-miR-296-3p hsa-miR-30b-3p hsa-miR-30c-1-3p hsa-miR-30c-2-3p hsa-miR-3118 hsa-miR-3120-3p hsa-miR-3126-3p hsa-miR-3152-3p hsa-miR-3153 hsa-miR-3163 hsa-miR-3164 hsa-miR-3179 hsa-miR-3192-5p hsa-miR-3200-3p hsa-miR-335-3p
hsa-miR-338-3p hsa-miR-346 hsa-miR-34a-3p hsa-miR-34c-3p hsa-miR-367-3p hsa-miR-373-3p hsa-miR-410-3p hsa-miR-424-3p hsa-miR-4251 hsa-miR-4262 hsa-miR-4263 hsa-miR-4271 hsa-miR-4282 hsa-miR-4286 hsa-miR-4289 hsa-miR-429 hsa-miR-4291 hsa-miR-4301 hsa-miR-4311 hsa-miR-4318 hsa-miR-432-3p hsa-miR-4325 hsa-miR-449a hsa-miR-449b-3p hsa-miR-449c-3p
hsa-miR-4770 hsa-miR-485-3p hsa-miR-497-3p hsa-miR-522-3p hsa-miR-532-3p hsa-miR-544a hsa-miR-544b hsa-miR-545-3p hsa-miR-548c-3p hsa-miR-548d-3p hsa-miR-548o-3p hsa-miR-548u hsa-miR-562 hsa-miR-576-3p hsa-miR-587 hsa-miR-589-3p hsa-miR-593-3p hsa-miR-607 hsa-miR-6088 hsa-miR-616-3p hsa-miR-617 hsa-miR-625-3p hsa-miR-626 hsa-miR-630 hsa-miR-652-3p
hsa-miR-665 hsa-miR-759 hsa-miR-764 hsa-miR-765 hsa-miR-767-3p hsa-miR-877-3p hsa-miR-922 hsa-miR-92a-1-5p hsa-miR-936 hsa-miR-96-3p
